Organism: Homo sapiens
Source: Probes & Drugs

Targets (13):
- TGR: biochemical pActivity 4.35
- NFKB1 (nuclear factor kappa B subunit 1): biochemical pActivity 5.35
- CYP3A4 (cytochrome P450 family 3 subfamily A member 4): biochemical pActivity 4.6
- APEX1 (apurinic/apyrimidinic endodeoxyribonuclease 1): biochemical pActivity 4.4
- LMNA (lamin A/C): biochemical pActivity 5.0
- CHRM1 (cholinergic receptor muscarinic 1): biochemical pActivity 7.1
- CYP2C9 (cytochrome P450 family 2 subfamily C member 9): biochemical pActivity 4.4
- THPO (thrombopoietin): biochemical pActivity 6.6
- FTL (ferritin light chain): biochemical pActivity 4.4
- PTGS1 (prostaglandin-endoperoxide synthase 1): biochemical pActivity 4.53
- PMP22 (peripheral myelin protein 22): biochemical pActivity 4.12
- KMT2A (lysine methyltransferase 2A): biochemical pActivity 4.55
- MEN1 (menin 1): biochemical pActivity 4.55

Compound: SOBUZOXANE
